NONMMUG016938
Mus musculus, miEAA, NPInter mature

microRNAs (3):
mmu-miR-129-2-3p, mmu-miR-142a-3p, mmu-miR-361-5p
